Organism: Macaca mulatta
Source: Gene Ontology annotations
Aspect: molecular function
Evidence codes: IBA biological aspect of ancestor; IEA electronic annotation

Genes annotated directly (3):
- LFNG: enables, IBA; IEA
- MFNG: enables, IBA; IEA
- RFNG: enables, IBA; IEA

GO term: O-fucosylpeptide 3-beta-N-acetylglucosaminyltransferase activity
Catalysis of the transfer of a beta-D-GlcNAc residue from UDP-D-GlcNAc to the fucose residue of a fucosylated protein acceptor.
Identifier: GO:0033829
Parent terms: is a acetylglucosaminyltransferase activity
